microRNA set: Kcnc4
Species: Mus musculus
Database: miEAA, miRTarBase mature

microRNAs (1):
mmu-miR-425-5p
